GO term: regulation of synapse structure or activity
Species: Macaca mulatta
Database: Gene Ontology annotations
Description: Any process that modulates the physical form or the activity of a synapse, the junction between a neuron and a target (neuron, muscle, or secretory cell).
Identifier: GO:0050803
Parent terms: is a regulation of biological quality
Child terms with annotated genes: regulation of synapse organization (195)
Aspect: biological process
Evidence codes: IBA biological aspect of ancestor

Genes annotated directly (3):
- SLC17A6 (solute carrier family 17 member 6): involved in, IBA
- SLC17A7 (solute carrier family 17 member 7): involved in, IBA
- SLC17A8 (solute carrier family 17 member 8): involved in, IBA

Further genes annotated to more specific terms (195):
ABHD17A, ABHD17B, ABL1, ADAM10, ADGRG1, AGO2, AGRN, AKT1, ANAPC2, APOE, APP, ARHGAP22, ARHGAP32, ARHGAP33, ARHGAP4, ARHGAP44, ARHGEF15, ASIC1, BDNF, C1QL1, C1QL2, CACNA2D3, CAMK1, CAMKV, CAPRIN1,
CAPRIN2, CARMIL3, CASKIN1, CBLN1, CDC20, CDC42, CDH2, CDH8, CDK5, CDK5R1, CDKL5, CHRNA7, CLN3, CLSTN1, CLSTN2, CLSTN3, CNTNAP1, CNTNAP4, CPEB3, CRMP1, CRTAC1, CTNNB1, CTTNBP2, CUX2, CYFIP2,
DAB2IP, DACT1, DAG1, DBN1, DCTN1, DCX, DLG4, DLG5, DLGAP4, DOCK10, DVL1, EFNA1, EGLN1, EIF4G1, EPHA4, EPHA7, EPHB1, EPHB2, EPHB3, FGF22, FGF7, FYN, GHRL, GPC4, GPR158,
GPRASP3, GRID1, GRID2, HTR4, ICAM5, IGSF11, IGSF9, IL1RAP, IL1RAPL1, IL1RAPL2, INS, IQSEC2, KCNK13, KIF5B, LHFPL4, LIN7A, LIN7B, LRFN2, LRFN4, LRFN5, LRP4, LRRC4B, LRRC4C, LRRK2, LRRTM3,
LSAMP, LZTS3, MAP1B, MARK1, MDGA1, MDGA2, MYCBP2, NAE1, NECTIN3, NEDD4, NEDD4L, NEFL, NEGR1, NEURL1, NEUROD2, NGEF, NLGN1, NLGN4X, NRN1, NRP2, NTM, NTN1, NTNG2, OGT, OPCML,
PAFAH1B1, PDZD11, PLPPR4, PLXNC1, PPFIA2, PPP1R9B, PRICKLE1, PRICKLE2, PRMT8, PRNP, PSEN1, PTK2B, PTPN13, PTPRO, PTPRS, RAB17, RAC1, RAC3, RAP2A, RAPGEF2, RELN, RHOA, RHOG, ROCK1, RPS6KA5,
RTN4, RTN4R, S1PR2, SARM1, SDC2, SEMA3F, SEMA4A, SEMA4C, SEMA4D, SEMA7A, SETD5, SHANK3, SIPA1L1, SLITRK2, SLITRK3, SLITRK4, SLITRK5, SLITRK6, SNCA, SNX27, SPARC, SPARCL1, SRCIN1, SRGAP1, SRGAP2,
SRGAP3, SRPX2, SYNDIG1, TANC1, TANC2, TNF, TREM2, TUBA4A, TUBB, UBE3B, VANGL2, VPS35, VSTM5, WASL, WNT3A, WNT5A, WNT7A, YWHAZ, ZDHHC17, ZDHHC8
